# HDL assembly

Organism: Homo sapiens
Source: Harmonizome dataset Reactome Pathways 2024
Set type: pathway
Association: protein-pathway associations from curated pathways
Measurement: association by literature curation

Genes (8):
PRKACB ABCA1 PRKACA PRKACG BMP1 ZDHHC8 A2M APOA1

Link: https://reactome.org/PathwayBrowser/#/R-HSA-8963896
